# ZFYVE26 human tf ARCHS4 coexpression

Organism: Homo sapiens
Source: Enrichr library ARCHS4 TFs Coexp
Set type: genes whose expression correlates most with the named gene across public RNA-seq samples
Resource: http://amp.pharm.mssm.edu/archs4

Genes (299):
TYROBP, CD86, MGAT1, PFKFB3, LIPA, PDE4DIP, CMTR1, ZC3H12A, SLCO2B1, ARHGEF11, EP300, WASH5P, HECTD1, PEAK1, MED13L, SMCR8, TOM1, H6PD, CTSS, CICP14, STAT6, DMXL2, LAMP1, TLN1, ACOD1,
GNS, IL15RA, HUWE1, ZNF710, IGF2R, FOSL2, NIPAL4, ICAM1, LIMD1, ARAP1, NFKB2, LILRB2, TBC1D2B, PHRF1, PLEKHM1, FLVCR2, IL10RA, OASL, ARHGAP10, HERC1, STAT1, RNF19B, NCKAP1L, CUL9, LILRB4,
DTX3L, ATXN7, IQGAP1, IL1RN, NINJ1, SUPT6H, XAF1, TMEM127, SIRPA, TDRD7, SZT2, SLC43A2, EHBP1L1, PI4K2A, SLC49A3, METRNL, CYBB, NCF2, HELZ2, ADAR, TNS3, ATP13A3, B4GALT5, HTT, KIAA0930,
N4BP1, CLCN7, ITGAM, SLC2A6, APOL6, LHFPL2, SLC26A11, SOCS3, MSC, SLAMF7, CTSZ, SQOR, STX11, FKBP15, LRP1, AP5B1, TEP1, EHD1, OAS3, PARP14, SLC37A2, ARFGEF2, ARHGEF10L, KMO, MRC1,
GAK, CTSD, CD84, EMILIN2, ARHGAP31, RSAD2, MAPKAPK2, HERC2, CMPK2, FAM241A, CYP27A1, LNPEP, IL27, SIGLEC1, LILRB1, TRIO, NUFIP2, MR1, SPHK1, PSAP, NPLOC4, IFIT3, DSE, NPL, WDFY4,
RREB1, MS4A7, TRAF1, ADPRH, NFAT5, DOCK10, PLA2G7, PARP12, ABTB2, HECTD4, FCGR2C, RGL1, TRRAP, DOCK2, CHST11, OSCAR, SEC16A, TRAPPC10, ADGRE2, MMP19, MACF1, SRC, LILRB5, FNIP2, STAT2,
USP18, ADCY7, MX2, SYNE3, ARHGEF2, DCSTAMP, VPS13D, NPC1, CH507-9B2.1, AHNAK, SLC15A3, EPSTI1, IFIT1, SBNO2, SAMD9L, TNFRSF1B, VPS13B, TAP2, ZNFX1, VPS13C, MYO1E, EHD4, IRF7, PCNX1, SMG1,
RIPK1, BIRC6, MS4A4A, CD274, RNF169, PTPRJ, ZSWIM8, GRAMD1A, TLR7, B4GALNT2, MLLT6, BATF2, PIK3AP1, UBR5, TFEC, CD68, LAP3, PLEKHM2, GRN, FPR3, MED13, PIK3R5, FCGR2B, KLF13, UBR4,
MYCBP2, BCL3, SRCAP, NOP9, ANKLE2, AKAP13, SAMHD1, C1QA, NADSYN1, PNPLA6, ZNRF2, DRAM1, SMG1P1, PML, MX1, MSR1, FNDC3B, TRANK1, SOD2, KDM5C, CCDC125, ACP5, CMKLR1, TNFAIP2, KYNU,
KMT2D, DUSP5, KDM2A, TICAM1, CD4, CCR1, PILRA, OGFR, LYN, TYMP, IFIH1, CFLAR, GPNMB, SAMD9, AMPD3, HLA-DQA1, LGALS9, SFT2D2, IGSF6, LACTB, OAS2, RNF213, DNAJC13, ASAH1, CCR5,
DHX58, DMXL1, DOCK4, NOTCH2, ZNF746, OAS1, NFKB1, DENND5A, BLTP2, SPG11, CYB5R4, PLEKHO2, GAA, KHNYN, TNIP1, TRIP12, CD80, CD40, ABCD1, WDR81, TRIM25, TREM2, IFI30, RPTOR, IL10,
KIAA1328, AP5Z1, DNM2, ZDHHC5, CD163, GM2A, CEBPB, HIVEP2, CTSB, USP24, SH3BP2, TRPV2, GBP4, DOT1L, EPG5, PLXND1, MAN2B1, MROH1, RAPGEF1, C1QC, RIGI, ZZEF1, TBC1D8, DDX60L
